# Regulation of Cholesterol Metabolic Process (GO:0090181)

Organism: Homo sapiens
Source: Enrichr library GO Biological Process 2026
Set type: genes annotated to a Gene Ontology biological process
Resource: http://www.geneontology.org/

Genes (28):
- ABCA2 (ATP binding cassette subfamily A member 2)
- ABCG1 (ATP binding cassette subfamily G member 1)
- ACADL (acyl-CoA dehydrogenase long chain)
- ACADVL (acyl-CoA dehydrogenase very long chain)
- AGT (angiotensinogen)
- AGTR1 (angiotensin II receptor type 1)
- APOA1 (apolipoprotein A1)
- APOE (apolipoprotein E)
- AQP8 (aquaporin 8)
- ARV1 (ARV1 fatty acid homeostasis modulator)
- CES1 (carboxylesterase 1)
- DGKQ (diacylglycerol kinase theta)
- EPHX2 (epoxide hydrolase 2)
- ERLIN1 (ER lipid raft associated 1)
- ERLIN2 (ER lipid raft associated 2)
- FMO5 (flavin containing dimethylaniline monoxygenase 5)
- GNB3 (G protein subunit beta 3)
- GPR146 (G protein-coupled receptor 146)
- KPNB1 (karyopherin subunit beta 1)
- LDLRAP1 (low density lipoprotein receptor adaptor protein 1)
- LPCAT3 (lysophosphatidylcholine acyltransferase 3)
- MBTPS1 (membrane bound transcription factor peptidase, site 1)
- MBTPS2 (membrane bound transcription factor peptidase, site 2)
- NR1H4 (nuclear receptor subfamily 1 group H member 4)
- SCAP (SREBF chaperone)
- SEC14L2 (SEC14 like lipid binding 2)
- STARD4 (StAR related lipid transfer domain containing 4)
- TTC39B (tetratricopeptide repeat domain 39B)
